Organism: Homo sapiens
Source: Harmonizome dataset GeneRIF Biological Term Annotations
Set type: biological term
Association: gene-biological term associations from literature-supported statements describing functions of genes
Measurement: association by literature curation

Genes (69):
- AKR1C2 (aldo-keto reductase family 1 member C2)
- VPS4A (vacuolar protein sorting 4 homolog A)
- MAPT (microtubule associated protein tau)
- KIF18A (kinesin family member 18A)
- TGFBR1 (transforming growth factor beta receptor 1)
- DTNA (dystrobrevin alpha)
- TNFAIP6 (TNF alpha induced protein 6)
- LCAT (lecithin-cholesterol acyltransferase)
- MYOD1 (myogenic differentiation 1)
- MX1 (MX dynamin like GTPase 1)
- NBN (nibrin)
- SOCS4 (suppressor of cytokine signaling 4)
- ATM (ATM serine/threonine kinase)
- ADORA2A (adenosine A2a receptor)
- MYADM (myeloid associated differentiation marker)
- NPC1 (NPC intracellular cholesterol transporter 1)
- SLBP (stem-loop histone mRNA binding protein)
- MTHFR (methylenetetrahydrofolate reductase)
- NAA50 (N-alpha-acetyltransferase 50, NatE catalytic subunit)
- RAG1 (recombination activating 1)
- INS (insulin)
- AS3MT (arsenite methyltransferase)
- SERPINA1 (serpin family A member 1)
- TRD (T cell receptor delta locus)
- RAC1 (Rac family small GTPase 1)
- PHGDH (phosphoglycerate dehydrogenase)
- TOP1 (DNA topoisomerase I)
- AQP4 (aquaporin 4)
- LYZ (lysozyme)
- EGFR (epidermal growth factor receptor)
- RUNX1 (RUNX family transcription factor 1)
- ELN (elastin)
- CORO1C (coronin 1C)
- KCNE2 (potassium voltage-gated channel subfamily E regulatory subunit 2)
- RAD52 (RAD52 DNA repair protein)
- F10 (coagulation factor X)
- CEP152 (centrosomal protein 152)
- SNTA1 (syntrophin alpha 1)
- LGALS3 (galectin 3)
- MIF4GD (MIF4G domain containing)
- LEF1 (lymphoid enhancer binding factor 1)
- ITPR1 (inositol 1,4,5-trisphosphate receptor type 1)
- FTL (ferritin light chain)
- PLK4 (polo like kinase 4)
- RASSF1 (Ras association domain family member 1)
- MOAP1 (modulator of apoptosis 1)
- CEP192 (centrosomal protein 192)
- GALK2 (galactokinase 2)
- CFD (complement factor D)
- SOCS5 (suppressor of cytokine signaling 5)
- STARD3 (StAR related lipid transfer domain containing 3)
- BHMT (betaine--homocysteine S-methyltransferase)
- DMD (dystrophin)
- APP (amyloid beta precursor protein)
- VEGFB (vascular endothelial growth factor B)
- F2 (coagulation factor II, thrombin)
- SNCA (synuclein alpha)
- MCPH1 (microcephalin 1)
- GALK1 (galactokinase 1)
- KAT7 (lysine acetyltransferase 7)
- TGFB1 (transforming growth factor beta 1)
- PENK (proenkephalin)
- TK1 (thymidine kinase 1)
- NPC2 (NPC intracellular cholesterol transporter 2)
- KCNJ10 (potassium inwardly rectifying channel subfamily J member 10)
- DEFA6 (defensin alpha 6)
- NEAT1 (nuclear paraspeckle assembly transcript 1)
- FGA (fibrinogen alpha chain)
- VPS4B (vacuolar protein sorting 4 homolog B)

Set: ordered
